Tropical Calcific Pancreatitis
Rattus norvegicus, Rat Genome Database disease ontology annotations

Identifier: DOID:9001027
Synonyms: TCP; Tropical Pancreatitis
Parent terms: is a chronic pancreatitis; is a calcinosis
Evidence codes: ISO sequence orthology

Genes annotated directly (1):
- Spink1 (serine peptidase inhibitor, Kazal type 1): ISO from CTD; ISO from ClinVar PMID:10691414 | susceptibility, ISO from OMIM
